Organism: Saccharomyces cerevisiae S288C
Source: Saccharomyces Genome Database phenotype annotations

Genes whose perturbation gives this phenotype (1):
- RSP5 (NEDD4 family E3 ubiquitin-protein ligase): conditional, classical genetics, permissive temperature (30°C) | L-azetidine-2-carboxylic aci PMID:14500784

Phenotype: chemical compound accumulation: increased ((S)-azetidine-2-carboxylic acid)
Parent terms: is a chemical compound accumulation: increased
